microRNA set: ZNF181
Species: Homo sapiens
Database: miEAA, NPInter mature

microRNAs (11):
hsa-miR-302b-3p, hsa-miR-5590-3p, hsa-miR-199b-5p, hsa-miR-199a-5p, hsa-miR-138-2-3p, hsa-miR-135b-5p, hsa-miR-302d-3p, hsa-miR-23c, hsa-miR-23a-3p, hsa-miR-23b-3p, hsa-miR-130a-3p
